positive regulation of macrophage derived foam cell differentiation
Mus musculus, Gene Ontology annotations

Any process that increases the rate, frequency or extent of macrophage derived foam cell differentiation. Macrophage derived foam cell differentiation is the process in which a macrophage acquires the specialized features of a foam cell. A foam cell is a type of cell containing lipids in small vacuoles and typically seen in atherosclerotic lesions, as well as other conditions.

Identifier: GO:0010744
Parent terms: is a regulation of macrophage derived foam cell differentiation; is a positive regulation of cell differentiation
Regulates: positively regulates macrophage derived foam cell differentiation
Aspect: biological process
Evidence codes: IDA direct assay; IEA electronic annotation; IGI genetic interaction; IMP mutant phenotype; ISO sequence orthology; ISS sequence or structural similarity

Genes annotated directly (10):
- Agt (angiotensinogen): involved in, ISO
- Agtr1a (angiotensin II receptor, type 1a): involved in, ISO
- Agtr1b (angiotensin II receptor, type 1b): involved in, ISO
- Cd36 (CD36 molecule): acts upstream of, IMP PMID:10772654; ISO | involved in, IMP PMID:12376530; ISO
- Il18 (interleukin 18): involved in, IMP PMID:12829194
- Lpl (lipoprotein lipase): acts upstream of, ISO | involved in, IGI with Ldlr PMID:10858435; ISO
- Msr1 (macrophage scavenger receptor 1): involved in, IGI with Cd36 PMID:12376530
- Pla2g3 (phospholipase A2, group III): involved in, ISS; IEA; ISO
- Pla2g5 (phospholipase A2, group V): involved in, IDA PMID:14962950
- Prkch (protein kinase C, eta): involved in, IMP PMID:20558593

Genes annotated directly: involved in, IEA; ISO (8):
Csf1, Apob, Mapk9, Il1b, Nfkb1, Tnf, Alox8, Csf2
